Disease: combined or isolated pituitary growth hormone deficiency 7
Species: Homo sapiens
Database: Rat Genome Database disease ontology annotations
Description: A combined pituitary hormone deficiency that has material basis in compound heterozygous mutation in the RNPC3 gene on chromosome 1p21.
Identifier: DOID:0061016
Synonyms: CPHD7; IGHD5; isolated growth hormone deficiency, type 5; isolated growth hormone deficiency type V; RNPC3-related disorder
Parent terms: is a autosomal recessive disease; is a isolated growth hormone deficiency; is a combined pituitary hormone deficiency
Evidence codes: IAGP association of genotype and phenotype

Genes annotated directly (1):
- RNPC3 (RNA binding region (RNP1, RRM) containing 3): IAGP from ClinVar; IAGP from OMIM; IAGP from ClinVar PMID:25741868
